pontocerebellar hypoplasia type 14
Mus musculus, Alliance of Genome Resources disease annotations

A pontocerebellar hypoplasia characterized by congenital onset of progressive microcephaly, poor or absent psychomotor development, and severely impaired intellectual development that has material basis in homozygous or compound heterozygous mutation in the PPIL1 gene on chromosome 6p21.2.

Identifier: DOID:0112325
Synonyms: PCH14
Parent terms: is a autosomal recessive disease; is a pontocerebellar hypoplasia
Evidence codes: IEA electronic annotation; TAS traceable author statement

Associated genes (1):
- Ppil1 (peptidylprolyl isomerase (cyclophilin)-like 1): implicated, TAS (Ppil1<em3Jgg>) PMID:33220177; TAS (Ppil1<em4Jgg>) PMID:33220177 | implicated via orthology, IEA based on PPIL1 (Hsa)
